Organism: Saccharomyces cerevisiae S288C
Source: Alliance of Genome Resources disease annotations
Evidence codes: IEA electronic annotation

Associated genes (2):
- HDA1 (histone deacetylase HDA1): implicated via orthology, IEA based on Hdac6 (Rno) | marker via orthology, IEA based on HDAC6 (Hsa), Hdac6 (Rno)
- GTB1 (Gtb1p): implicated via orthology, IEA based on PRKCSH (Hsa)

Disease: polycystic liver disease 1
A polycystic disease characterized by the presence of multiple liver cysts of biliary epithelial origin that has material basis in heterozygous mutation in the PRKCSH gene on chromosome 19p13.
Identifier: DOID:0060980
Synonyms: Isolated autosomal dominant polycystic liver disease; Isolated polycystic liver disease; PCLD1; polycystic liver disease 1 with or without kidney cysts; PRKCSH-RELATED CONDITION
Parent terms: is a polycystic liver disease
